# MP_SINOATRIAL_BLOCK

Organism: Mus musculus
Source: MSigDB 2026.2.Mm, Mammalian Phenotype Ontology

a partial or complete obstruction of the impulse leaving the sinoatrial node preventing it from activating atrial muscle

Members (7):
Hcn1, Sp4, Nkx2-5, Mto1, Des, Lmna, Tbx5

Exact source: MP:0010520
